# IRAK1 (interleukin 1 receptor associated kinase 1)

Organism: Homo sapiens
Source: KEA3, HIPPIE library
Content: binding partners from HIPPIE

Interacting proteins (148):
- AIFM1 (apoptosis inducing factor mitochondria associated 1)
- AKT1 (AKT serine/threonine kinase 1)
- ATP1A1 (ATPase Na+/K+ transporting subunit alpha 1)
- ATP5F1B (ATP synthase F1 subunit beta)
- BAG2 (BAG cochaperone 2)
- BAG3 (BAG cochaperone 3)
- BCL10 (BCL10 immune signaling adaptor)
- BTK (Bruton tyrosine kinase)
- BTRC (beta-transducin repeat containing E3 ubiquitin protein ligase)
- CALU (calumenin)
- CAMKK2 (calcium/calmodulin dependent protein kinase kinase 2)
- CAV1 (caveolin 1)
- CCDC47 (coiled-coil domain containing 47)
- CCDC8 (coiled-coil domain containing 8 subunit of 3M complex)
- CCT2 (chaperonin containing TCP1 subunit 2)
- CCT3 (chaperonin containing TCP1 subunit 3)
- CCT4 (chaperonin containing TCP1 subunit 4)
- CCT5 (chaperonin containing TCP1 subunit 5)
- CCT6A (chaperonin containing TCP1 subunit 6A)
- CCT7 (chaperonin containing TCP1 subunit 7)
- CCT8 (chaperonin containing TCP1 subunit 8)
- CD14 (CD14 molecule)
- CDC37 (cell division cycle 37, HSP90 cochaperone)
- CDH1 (cadherin 1)
- CEP104 (centrosomal protein 104)
- CHUK (component of inhibitor of nuclear factor kappa B kinase complex)
- CLN3 (CLN3 lysosomal/endosomal transmembrane protein, battenin)
- CMC2 (C-X9-C motif containing 2)
- COQ8A (coenzyme Q8A)
- CUL1 (cullin 1)
- CUL3 (cullin 3)
- DNAJA1 (DnaJ heat shock protein family (Hsp40) member A1)
- DNAJA2 (DnaJ heat shock protein family (Hsp40) member A2)
- EEF2 (eukaryotic translation elongation factor 2)
- EGFR (epidermal growth factor receptor)
- EGLN3 (egl-9 family hypoxia inducible factor 3)
- EMD (emerin)
- FADD (Fas associated via death domain)
- FBXW11 (F-box and WD repeat domain containing 11)
- GLI2 (GLI family zinc finger 2)
- HNRNPF (heterogeneous nuclear ribonucleoprotein F)
- HSCB (HscB mitochondrial iron-sulfur cluster cochaperone)
- HSP90AA1 (heat shock protein 90 alpha family class A member 1)
- HSPA4 (heat shock protein family A (Hsp70) member 4)
- HSPA8 (heat shock protein family A (Hsp70) member 8)
- HSPB1 (heat shock protein family B (small) member 1)
- IKBKB (inhibitor of nuclear factor kappa B kinase subunit beta)
- IKBKG (inhibitor of nuclear factor kappa B kinase regulatory subunit gamma)
- IL1R1 (interleukin 1 receptor type 1)
- IL1RAP (interleukin 1 receptor accessory protein)
- IL33R (interleukin 33 receptor)
- ILK (integrin linked kinase)
- IMMT (inner membrane mitochondrial protein)
- IQSEC1 (IQ motif and Sec7 domain ArfGEF 1)
- IRAK1 (interleukin 1 receptor associated kinase 1)
- IRAK1BP1 (interleukin 1 receptor associated kinase 1 binding protein 1)
- IRAK2 (interleukin 1 receptor associated kinase 2)
- IRAK3 (interleukin 1 receptor associated kinase 3)
- IRAK4 (interleukin 1 receptor associated kinase 4)
- IRF4 (interferon regulatory factor 4)
- IRF7 (interferon regulatory factor 7)
- ITGAM (integrin subunit alpha M)
- JUN (Jun proto-oncogene, AP-1 transcription factor subunit)
- LAT (linker for activation of T cells)
- LMNA (lamin A/C)
- MAGED1 (MAGE family member D1)
- MAP3K1 (mitogen-activated protein kinase kinase kinase 1)
- MAP3K3 (mitogen-activated protein kinase kinase kinase 3)
- MAP3K7 (mitogen-activated protein kinase kinase kinase 7)
- MAPK14 (mitogen-activated protein kinase 14)
- MAPK6 (mitogen-activated protein kinase 6)
- MAPK8 (mitogen-activated protein kinase 8)
- MBP (myelin basic protein)
- MKI67 (marker of proliferation Ki-67)
- MMS19 (MMS19 cytosolic iron-sulfur assembly component)
- MYC (MYC proto-oncogene, bHLH transcription factor)
- MYD88 (MYD88 innate immune signal transduction adaptor)
- NFKBIA (NFKB inhibitor alpha)
- NLRP12 (NLR family pyrin domain containing 12)
- NOD2 (nucleotide binding oligomerization domain containing 2)
- NTRK3 (neurotrophic receptor tyrosine kinase 3)
- NUP98 (nucleoporin 98 and 96 precursor)
- NXF1 (nuclear RNA export factor 1)
- OPTN (optineurin)
- PELI1 (pellino E3 ubiquitin protein ligase 1)
- PELI2 (pellino E3 ubiquitin protein ligase family member 2)
- PELI3 (pellino E3 ubiquitin protein ligase family member 3)
- PIN1 (peptidylprolyl cis/trans isomerase, NIMA-interacting 1)
- PINK1 (PTEN induced kinase 1)
- PJA1 (praja ring finger ubiquitin ligase 1)
- PPP2CA (protein phosphatase 2 catalytic subunit alpha)
- PPP2R1A (protein phosphatase 2 scaffold subunit Aalpha)
- PPP3CB (protein phosphatase 3 catalytic subunit beta)
- PRKCD (protein kinase C delta)
- PRKCI (protein kinase C iota)
- PRKCZ (protein kinase C zeta)
- RCAN1 (regulator of calcineurin 1)
- RCN1 (reticulocalbin 1)
- RELA (RELA proto-oncogene, NF-kB subunit)
- RHOT1 (ras homolog family member T1)
- RIPK2 (receptor interacting serine/threonine kinase 2)
- RIPK4 (receptor interacting serine/threonine kinase 4)
- RNF31 (ring finger protein 31)
- SARM1 (sterile alpha and TIR motif containing 1)
- SASH1 (SAM and SH3 domain containing 1)
- SEC16A (SEC16 homolog A, endoplasmic reticulum export factor)
- SIGIRR (single Ig and TIR domain containing)
- SLC25A10 (solute carrier family 25 member 10)
- SLC2A1 (solute carrier family 2 member 1)
- SNRNP200 (small nuclear ribonucleoprotein U5 subunit 200)
- SQSTM1 (sequestosome 1)
- SSX2IP (SSX family member 2 interacting protein)
- ST13 (ST13 Hsp70 interacting protein)
- STAT1 (signal transducer and activator of transcription 1)
- STAT3 (signal transducer and activator of transcription 3)
- STIL (STIL centriolar assembly protein)
- STIP1 (stress induced phosphoprotein 1)
- STUB1 (STIP1 homology and U-box containing protein 1)
- SUMO1 (small ubiquitin like modifier 1)
- TAB1 (TGF-beta activated kinase 1 (MAP3K7) binding protein 1)
- TAB2 (TGF-beta activated kinase 1 (MAP3K7) binding protein 2)
- TARDBP (TAR DNA binding protein)
- TCP1 (t-complex 1)
- TICAM2 (TIR domain containing adaptor molecule 2)
- TIFA (TRAF interacting protein with forkhead associated domain)
- TIMM50 (translocase of inner mitochondrial membrane 50)
- TIRAP (TIR domain containing adaptor protein)
- TLR1 (toll like receptor 1)
- TLR2 (toll like receptor 2)
- TLR4 (toll like receptor 4)
- TLR9 (toll like receptor 9)
- TNFAIP3 (TNF alpha induced protein 3)
- TNFRSF13B (TNF receptor superfamily member 13B)
- TNFRSF1A (TNF receptor superfamily member 1A)
- TNIP2 (TNFAIP3 interacting protein 2)
- TOLLIP (toll interacting protein)
- TOMM70 (translocase of outer mitochondrial membrane 70)
- TRAF2 (TNF receptor associated factor 2)
- TRAF4 (TNF receptor associated factor 4)
- TRAF6 (TNF receptor associated factor 6)
- TRIM14 (tripartite motif containing 14)
- TRIM32 (tripartite motif containing 32)
- TRIP6 (thyroid hormone receptor interactor 6)
- UBD (ubiquitin like modifier D)
- UNC93B1 (unc-93B1 regulator of TLR signaling)
- VASP (vasodilator stimulated phosphoprotein)
- XPO1 (exportin 1)
- YTHDC2 (YTH N6-methyladenosine RNA binding protein C2)
